# Splat_402, allen brain

Organism: Homo sapiens
Source: Human Reference Atlas ASCT+B tables
Organ: allen brain
References: Siletti, Kimberly et al. 2022. "Transcriptomic diversity of cell types across the adult human brain." bioRxiv. https://doi.org/10.1101/2022.10.12.511898; https://doi.org/10.1101/2022.10.12.511898

Gene markers (3):
SST, LMNTD1, LINC02822

Located in: brain
